Gene set: TG(20:0/18:2(9Z,12Z)/18:3(6Z,9Z,12Z))
Species: Homo sapiens
Database: Harmonizome dataset HMDB Metabolites of Enzymes
Link: http://www.hmdb.ca/metabolites/HMDB45879
Set type: metabolite
Association: protein-metabolite associations by manual literature curation
Measurement: association by literature curation

Genes (34):
APOA1 APOA4 APOA5 APOB APOC3 APOE CD36 CEL CES1 CETP CPT1A CPT1B CPT2 DGAT1 DGAT2 LIPA LIPC LIPE LIPF LIPG LPL MGLL MOGAT1 MOGAT2 MOGAT3
MTTP P4HB PLB1 PNLIP PNLIPRP1 PNLIPRP2 PNPLA3 PNPLA4 SLC27A1
